Gene list: regulation of chromosome segregation
Species: Homo sapiens
Database: Harmonizome dataset GO Biological Process Annotations 2023
Description: Any process that modulates the frequency, rate or extent of chromosome segregation, the process in which genetic material, in the form of chromosomes, is organized and then physically separated and apportioned to two or more sets. (Gene Ontology, GO_0051983)
Link: http://amigo.geneontology.org/amigo/term/GO_0051983
Set type: biological process
Association: gene-biological process associations from curated gene annotations
Measurement: association by literature curation

Genes (29):
- AURKB (aurora kinase B)
- BUB1 (BUB1 mitotic checkpoint serine/threonine kinase)
- C9orf78 (chromosome 9 open reading frame 78)
- CDC6 (cell division cycle 6)
- CDCA2 (cell division cycle associated 2)
- CSNK2A1 (casein kinase 2 alpha 1)
- CSNK2A2 (casein kinase 2 alpha 2)
- HORMAD1 (HORMA domain containing 1)
- IHO1 (interactor of HORMAD1 1)
- KIF2B (kinesin family member 2B)
- KIF2C (kinesin family member 2C)
- MAGEA5P (MAGE family member A5, pseudogene)
- MKI67 (marker of proliferation Ki-67)
- NCAPD2 (non-SMC condensin I complex subunit D2)
- NCAPD3 (non-SMC condensin II complex subunit D3)
- NCAPG (non-SMC condensin I complex subunit G)
- NCAPG2 (non-SMC condensin II complex subunit G2)
- NCAPH (non-SMC condensin I complex subunit H)
- NCAPH2 (non-SMC condensin II complex subunit H2)
- NUMA1 (nuclear mitotic apparatus protein 1)
- PUM1 (pumilio RNA binding family member 1)
- PUM2 (pumilio RNA binding family member 2)
- RAD18 (RAD18 E3 ubiquitin protein ligase)
- RMI2 (RecQ mediated genome instability 2)
- SMC2 (structural maintenance of chromosomes 2)
- SMC4 (structural maintenance of chromosomes 4)
- SMC5 (structural maintenance of chromosomes 5)
- SMC6 (structural maintenance of chromosomes 6)
- ZNF207 (zinc finger protein 207)
